Organism: Homo sapiens
Source: Gene Ontology annotations
Aspect: molecular function
Evidence codes: IEA electronic annotation

Genes annotated directly (1):
- FBL (fibrillarin rRNA 2'-O-methyltransferase): enables, IEA

GO term: U6 snRNA 2'-O-ribose methyltransferase activity
Catalysis of the reaction: S-adenosyl-L-methionine + U6 snRNA = S-adenosyl-L-homocysteine + U6 containing a 3'-terminal 2'-O-methylnucleotide + H+.
Identifier: GO:0180021
Parent terms: is a small RNA 2'-O-ribose methyltransferase activity
